Phenotype: Golgi to plasma membrane protein transport
Species: Danio rerio
Database: ZFIN single-gene phenotypes, by affected structure or process
Description: The directed movement of proteins from the Golgi to the plasma membrane in transport vesicles that move from the trans-Golgi network to the plasma membrane. Golgi to plasma membrane transport precedes exocytosis.
Identifier: GO:0043001
Parent terms: is a Golgi to plasma membrane transport; is a protein transport; is a establishment of protein localization to plasma membrane; is a protein localization to plasma membrane
Aspect: biological process

Genes whose perturbation gives this phenotype (1):
- rnf121 (ring finger protein 121): (disrupted) rnf121<tm342/tm342> ZDB-PUB-150219-4
